# negative regulation of miRNA-mediated gene silencing (GO:0060965)

Organism: Homo sapiens
Source: miEAA, GO Annotations indirect mature

microRNAs (66):
hsa-miR-744-5p hsa-miR-9-5p hsa-miR-324-3p hsa-miR-1470 hsa-miR-519b-3p hsa-miR-6817-5p hsa-miR-130b-3p hsa-miR-335-5p hsa-miR-192-5p hsa-miR-4668-3p hsa-miR-185-5p hsa-miR-124-3p hsa-miR-106a-5p hsa-miR-1-3p hsa-miR-3121-3p hsa-miR-224-3p hsa-miR-20b-5p hsa-miR-548s hsa-miR-675-5p hsa-miR-3926 hsa-miR-21-5p hsa-miR-203b-3p hsa-miR-422a hsa-miR-7158-3p hsa-miR-215-5p
hsa-miR-130a-3p hsa-miR-15b-5p hsa-miR-519a-3p hsa-miR-211-5p hsa-miR-19b-3p hsa-miR-642a-5p hsa-miR-8063 hsa-miR-144-3p hsa-miR-4769-3p hsa-miR-590-5p hsa-miR-146a-5p hsa-miR-519c-3p hsa-miR-125a-5p hsa-miR-17-5p hsa-miR-522-3p hsa-miR-449b-5p hsa-miR-23c hsa-miR-29b-3p hsa-miR-6754-3p hsa-miR-27a-3p hsa-miR-296-5p hsa-miR-122-5p hsa-miR-6734-3p hsa-miR-138-5p hsa-miR-633
hsa-miR-34a-5p hsa-miR-4667-3p hsa-miR-663a hsa-miR-218-5p hsa-miR-128-3p hsa-miR-412-3p hsa-miR-574-3p hsa-miR-340-5p hsa-miR-24-3p hsa-miR-27b-3p hsa-miR-29b-1-5p hsa-miR-145-5p hsa-miR-93-5p hsa-miR-139-3p hsa-miR-20a-5p hsa-miR-4694-3p
